Curated Gene Ontology annotations of one organism
Evidence codes: EXP inferred from experiment

extracellular region (cellular component, GO:0005576)
- P0DQZ0 (A-conotoxin cyclic Mila): located in, EXP PMID:36768653

Organism: Conus miliaris
